Disease: genetic disease (part 4 of 9)
Species: Homo sapiens
Database: Rat Genome Database disease ontology annotations
Description: A disease that has material basis in genetic variations in the human genome.
Identifier: DOID:630
Synonyms: genetic diseases; Genetic Disorder; genetic disorders; Hereditary Disease; Hereditary Diseases; HEREDITARY DISORDER
Parent terms: is a Congenital, Hereditary, and Neonatal Diseases and Abnormalities
Child terms with annotated genes: desquamative interstitial pneumonia (1); monogenic disease (4924); hereditary lymphedema (20); telomere biology disorder (1); progressive familial intrahepatic cholestasis (14); chromosomal disease (394); adrenocorticotropic hormone deficiency (2); familial hypertrophic cardiomyopathy (96); polygenic disease (148); Cenani-Lenz syndactyly syndrome (1); advanced sleep phase syndrome 3 (1); age related macular degeneration 8 (1); frontotemporal dementia and/or amyotrophic lateral sclerosis 3 (1); frontotemporal dementia and/or amyotrophic lateral sclerosis 4 (2); atrial heart septal defect 3 (1); atrial heart septal defect 4 (1); cataract 27 (2); brachydactyly type B1 (1); brachydactyly type E1 (2); brachydactyly type B2 (1); brachydactyly type E2 (1); brachydactyly type A1C (1); brachydactyly type A1D (1); thalassemia (147); primary hypertrophic osteoarthropathy (3); Marfan syndrome (100); Kallmann syndrome (12); inherited metabolic disorder (3021); BOCKENHEIMER SYNDROME (1); Nervous System Heredodegenerative Disorders (1214); Familial Dysalbuminemic Hyperthyroxinemia (1); Hereditary Eye Diseases (639); Aquaporin 1 Deficiency (1); Familial Hemophagocytic Lymphohistiocytoses (9); Familial Mixed Cryoglobulinemia (1); Sacral Agenesis with Vertebral Anomalies (1); Laminopathies (50); Congenital Hepatic Fibrosis (5); Nonimmune Chronic Idiopathic Neutropenia, Adult (2); Hereditary Neoplastic Syndromes (617); Genetic Skin Diseases (737); Familial Cirrhosis (1); Dwarfism (858); Congenital Pain Insensitivity (21)
Further genes annotated only to more specific terms: 3870
Evidence codes: EXP inferred from experiment; IAGP association of genotype and phenotype; ISO sequence orthology

Genes annotated directly, continued:
- WAC: IAGP from ClinVar; IAGP from ClinVar PMID:23033978; IAGP from ClinVar PMID:25741868
- NODAL: IAGP from ClinVar; IAGP from ClinVar PMID:19064609; IAGP from ClinVar PMID:25741868; 1 more
- MKKS: IAGP from ClinVar; IAGP from ClinVar PMID:25741868
- NR2E3 (nuclear receptor subfamily 2 group E member 3): IAGP from ClinVar; IAGP from ClinVar PMID:25741868; IAGP from ClinVar PMID:28492532
- PSPH: IAGP from ClinVar; IAGP from ClinVar PMID:17576681; IAGP from ClinVar PMID:28492532
- PGAP1: IAGP from ClinVar; IAGP from ClinVar PMID:17711852; IAGP from ClinVar PMID:25741868; 1 more
- B4GALT7: IAGP from ClinVar; IAGP from ClinVar PMID:25533962; IAGP from ClinVar PMID:25741868; 1 more
- ACBD5: IAGP from ClinVar; IAGP from ClinVar PMID:28492532
- LPIN2: IAGP from ClinVar; IAGP from ClinVar PMID:25741868; IAGP from ClinVar PMID:28492532
- PUS1: IAGP from ClinVar; IAGP from ClinVar PMID:25741868; IAGP from ClinVar PMID:28492532
- NDUFAF4: IAGP from ClinVar; IAGP from ClinVar PMID:28492532
- GPR179 (G protein-coupled receptor 179): IAGP from ClinVar; IAGP from ClinVar PMID:25741868; IAGP from ClinVar PMID:28492532
- RFX3: IAGP from ClinVar; IAGP from ClinVar PMID:25741868
- OPTN: IAGP from ClinVar; IAGP from ClinVar PMID:11834836; IAGP from ClinVar PMID:12789137; 12 more
- DNA2: IAGP from ClinVar; IAGP from ClinVar PMID:16199547; IAGP from ClinVar PMID:23352259; 3 more
- DEGS1: IAGP from ClinVar; IAGP from ClinVar PMID:25741868; IAGP from ClinVar PMID:28492532; 1 more
- CRBN: IAGP from ClinVar; IAGP from ClinVar PMID:25741868
- KPTN: IAGP from ClinVar; IAGP from ClinVar PMID:25741868; IAGP from ClinVar PMID:28492532
- ATP6V0A4: IAGP from ClinVar; IAGP from ClinVar PMID:25741868; IAGP from ClinVar PMID:28492532
- SRCAP: IAGP from ClinVar; IAGP from ClinVar PMID:23193612; IAGP from ClinVar PMID:23621943; 2 more
- IRF8: IAGP from ClinVar; IAGP from ClinVar PMID:28492532
- OSGEP: IAGP from ClinVar; IAGP from ClinVar PMID:16199547; IAGP from ClinVar PMID:25741868; 1 more
- HK1 (hexokinase 1): IAGP from ClinVar; IAGP from ClinVar PMID:25741868; IAGP from ClinVar PMID:28492532
- CYP11B2: IAGP from ClinVar; IAGP from ClinVar PMID:25741868; IAGP from ClinVar PMID:28492532
- RAB7A: IAGP from ClinVar; IAGP from ClinVar PMID:25741868; IAGP from ClinVar PMID:28492532
- KCNN4: IAGP from ClinVar; IAGP from ClinVar PMID:25741868; IAGP from ClinVar PMID:28492532
- ACAD8: IAGP from ClinVar; IAGP from ClinVar PMID:16857760; IAGP from ClinVar PMID:25741868; 2 more
- BLOC1S3: IAGP from ClinVar; IAGP from ClinVar PMID:25741868
- CERT1: IAGP from ClinVar; IAGP from ClinVar PMID:17442665; IAGP from ClinVar PMID:25741868
- FOXH1: IAGP from ClinVar; IAGP from ClinVar PMID:28492532
- MRPS34: IAGP from ClinVar; IAGP from ClinVar PMID:28492532; IAGP from ClinVar PMID:36413997
- MSRB3: IAGP from ClinVar; IAGP from ClinVar PMID:24033266; IAGP from ClinVar PMID:24949729; 2 more
- GFI1B: IAGP from ClinVar; IAGP from ClinVar PMID:25741868
- ITM2B: IAGP from ClinVar; IAGP from ClinVar PMID:28492532
- CDHR1: IAGP from ClinVar; IAGP from ClinVar PMID:28492532
- STXBP1: IAGP from ClinVar; IAGP from ClinVar PMID:16806828; IAGP from ClinVar PMID:17576681; 12 more
- GLI2: IAGP from ClinVar; IAGP from ClinVar PMID:14581620; IAGP from ClinVar PMID:20685856; 4 more
- BMPR2: IAGP from ClinVar; IAGP from ClinVar PMID:24033266; IAGP from ClinVar PMID:25741868; 1 more
- GBA2: IAGP from ClinVar; IAGP from ClinVar PMID:25741868; IAGP from ClinVar PMID:28492532
- RFT1: IAGP from ClinVar; IAGP from ClinVar PMID:25741868; IAGP from ClinVar PMID:28492532
- TMC8: IAGP from ClinVar; IAGP from ClinVar PMID:28492532
- AGBL5: IAGP from ClinVar; IAGP from ClinVar PMID:28492532
- EOGT (EGF domain specific O-linked N-acetylglucosamine transferase): IAGP from ClinVar; IAGP from ClinVar PMID:28492532
- ECEL1: IAGP from ClinVar; IAGP from ClinVar PMID:25741868; IAGP from ClinVar PMID:28492532
- NFIA: IAGP from ClinVar; IAGP from ClinVar PMID:1618796; IAGP from ClinVar PMID:25741868; 1 more
- ADAMTS18 (ADAM metallopeptidase with thrombospondin type 1 motif 18): IAGP from ClinVar; IAGP from ClinVar PMID:28492532
- AP4B1: IAGP from ClinVar; IAGP from ClinVar PMID:18414213; IAGP from ClinVar PMID:25741868; 1 more
- PHF21A: IAGP from ClinVar; IAGP from ClinVar PMID:25741868; IAGP from ClinVar PMID:28492532
- EIF2AK2: IAGP from ClinVar; IAGP from ClinVar PMID:28492532
- FERMT3: IAGP from ClinVar; IAGP from ClinVar PMID:25741868; IAGP from ClinVar PMID:28492532
- KCNB1: IAGP from ClinVar; IAGP from ClinVar PMID:1881453; IAGP from ClinVar PMID:26467025; 2 more
- ATP7B: IAGP from ClinVar; IAGP from ClinVar PMID:10447265; IAGP from ClinVar PMID:10453196; 14 more
- LHX3: IAGP from ClinVar; IAGP from ClinVar PMID:25741868; IAGP from ClinVar PMID:28492532
- PEX7: IAGP from ClinVar; IAGP from ClinVar PMID:25741868; IAGP from ClinVar PMID:28492532
- ALOX12B: IAGP from ClinVar; IAGP from ClinVar PMID:28492532
- WNT10B: IAGP from ClinVar; IAGP from ClinVar PMID:28492532
- INSR: IAGP from ClinVar; IAGP from ClinVar PMID:25741868; IAGP from ClinVar PMID:28492532
- IRF2BPL: IAGP from ClinVar; IAGP from ClinVar PMID:25741868
- AHCY (adenosylhomocysteinase): IAGP from ClinVar; IAGP from ClinVar PMID:19177456; IAGP from ClinVar PMID:25741868; 1 more
- KIF22: IAGP from ClinVar PMID:12727876; IAGP from ClinVar PMID:22152677
- NFU1: IAGP from ClinVar; IAGP from ClinVar PMID:25741868; IAGP from ClinVar PMID:28492532
- PIKFYVE: IAGP from ClinVar; IAGP from ClinVar PMID:25741868; IAGP from ClinVar PMID:28492532
- CYP1B1: IAGP from ClinVar; IAGP from ClinVar PMID:21306220
- VCAN (versican): IAGP from ClinVar; IAGP from ClinVar PMID:25741868; IAGP from ClinVar PMID:28492532
- DSE (dermatan sulfate epimerase): IAGP from ClinVar; IAGP from ClinVar PMID:25741868; IAGP from ClinVar PMID:28492532
- NIPBL (NIPBL cohesin loading factor): IAGP from ClinVar; IAGP from ClinVar PMID:15146185; IAGP from ClinVar PMID:15318302; 7 more
- AP1G1: IAGP from ClinVar; IAGP from ClinVar PMID:25741868
- QDPR (quinoid dihydropteridine reductase): IAGP from ClinVar; IAGP from ClinVar PMID:25741868
- PIGG: IAGP from ClinVar; IAGP from ClinVar PMID:25741868; IAGP from ClinVar PMID:28492532
- GRIA2: IAGP from ClinVar; IAGP from ClinVar PMID:27352031
- PCNT: IAGP from ClinVar; IAGP from ClinVar PMID:18174396; IAGP from ClinVar PMID:25741868; 2 more
- PEX10: IAGP from ClinVar; IAGP from ClinVar PMID:25741868; IAGP from ClinVar PMID:28492532
- PKP1: IAGP from ClinVar; IAGP from ClinVar PMID:25741868; IAGP from ClinVar PMID:28492532
- TMEM63B: IAGP from ClinVar; IAGP from ClinVar PMID:25741868
- ERCC3: IAGP from ClinVar; IAGP from ClinVar PMID:16550608; IAGP from ClinVar PMID:16947863; 2 more
- OPHN1 (oligophrenin 1): IAGP from ClinVar; IAGP from ClinVar PMID:10818214; IAGP from ClinVar PMID:23552953; 5 more
- FTL (ferritin light chain): IAGP from ClinVar; IAGP from ClinVar PMID:28492532
- SKIC2: IAGP from ClinVar; IAGP from ClinVar PMID:28492532
- CR2: IAGP from ClinVar; IAGP from ClinVar PMID:25741868; IAGP from ClinVar PMID:28492532
- MTPAP: IAGP from ClinVar; IAGP from ClinVar PMID:25741868; IAGP from ClinVar PMID:26467025; 1 more
- RAI1: IAGP from ClinVar; IAGP from ClinVar PMID:12652298; IAGP from ClinVar PMID:21857958; 6 more
- HBA-LCR: IAGP from ClinVar PMID:28492532
- NOTCH3: IAGP from ClinVar; IAGP from ClinVar PMID:19539236; IAGP from ClinVar PMID:25741868; 2 more
- GRIA1: IAGP from ClinVar; IAGP from ClinVar PMID:28492532
- FTSJ1: IAGP from ClinVar; IAGP from ClinVar PMID:25741868
- INTS1: IAGP from ClinVar; IAGP from ClinVar PMID:25741868; IAGP from ClinVar PMID:28492532
- FRAS1: IAGP from ClinVar; IAGP from ClinVar PMID:25741868; IAGP from ClinVar PMID:28492532
- RGS9: IAGP from ClinVar; IAGP from ClinVar PMID:28492532
- PCBP1 (poly(rC) binding protein 1): IAGP from ClinVar PMID:25741868
- KAT6A: IAGP from ClinVar; IAGP from ClinVar PMID:17374998; IAGP from ClinVar PMID:25728777; 3 more
- MYSM1: IAGP from ClinVar; IAGP from ClinVar PMID:28492532
- SPTLC1: IAGP from ClinVar; IAGP from ClinVar PMID:11242114; IAGP from ClinVar PMID:15037712; 2 more
- PARS2: IAGP from ClinVar; IAGP from ClinVar PMID:10447505; IAGP from ClinVar PMID:25741868; 1 more
- WDR81: IAGP from ClinVar; IAGP from ClinVar PMID:25741868; IAGP from ClinVar PMID:31785789
- NDUFS1: IAGP from ClinVar; IAGP from ClinVar PMID:25741868; IAGP from ClinVar PMID:28492532
- ZMIZ1: IAGP from ClinVar; IAGP from ClinVar PMID:25741868; IAGP from ClinVar PMID:28492532
- FBXL4: IAGP from ClinVar; IAGP from ClinVar PMID:23993193; IAGP from ClinVar PMID:23993194; 1 more
- ACADSB: IAGP from ClinVar; IAGP from ClinVar PMID:28492532
- HBB (hemoglobin subunit beta): IAGP from ClinVar; IAGP from ClinVar PMID:11830454; IAGP from ClinVar PMID:14576320; 2 more
- POMGNT1: IAGP from ClinVar; IAGP from ClinVar PMID:28492532
- RRM2B: IAGP from ClinVar; IAGP from ClinVar PMID:25741868; IAGP from ClinVar PMID:28492532
- MRPL44: IAGP from ClinVar; IAGP from ClinVar PMID:25741868; IAGP from ClinVar PMID:28492532
- ABCA4: IAGP from ClinVar; IAGP from ClinVar PMID:10090887; IAGP from ClinVar PMID:10958761; 6 more
- NR0B1: IAGP from ClinVar; IAGP from ClinVar PMID:25741868; IAGP from ClinVar PMID:28492532
- DHCR7 (7-dehydrocholesterol reductase): IAGP from ClinVar; IAGP from ClinVar PMID:10405455; IAGP from ClinVar PMID:10677299; 9 more
- MECR: IAGP from ClinVar; IAGP from ClinVar PMID:25741868; IAGP from ClinVar PMID:28492532
- NSDHL: IAGP from ClinVar; IAGP from ClinVar PMID:25741868; IAGP from ClinVar PMID:28492532
- ATRX: IAGP from ClinVar; IAGP from ClinVar PMID:10204841; IAGP from ClinVar PMID:10632111; 10 more
- PROC: IAGP from ClinVar; IAGP from ClinVar PMID:17152060; IAGP from ClinVar PMID:25741868
- NKX6-2: IAGP from ClinVar; IAGP from ClinVar PMID:25741868; IAGP from ClinVar PMID:28492532
- CRIPT: IAGP from ClinVar; IAGP from ClinVar PMID:25741868; IAGP from ClinVar PMID:28492532
- DDX59: IAGP from ClinVar; IAGP from ClinVar PMID:25741868; IAGP from ClinVar PMID:28492532
- KLHL24: IAGP from ClinVar; IAGP from ClinVar PMID:25741868; IAGP from ClinVar PMID:28492532
- ETFB: IAGP from ClinVar; IAGP from ClinVar PMID:24215330; IAGP from ClinVar PMID:25741868; 1 more
- MAN1B1: IAGP from ClinVar; IAGP from ClinVar PMID:21763484; IAGP from ClinVar PMID:25741868; 1 more
- HID1: IAGP from ClinVar; IAGP from ClinVar PMID:28600779
- GDAP1: IAGP from ClinVar; IAGP from ClinVar PMID:12499475; IAGP from ClinVar PMID:15192818; 6 more
- TBC1D32: IAGP from ClinVar; IAGP from ClinVar PMID:28492532
- KIDINS220: IAGP from ClinVar; IAGP from ClinVar PMID:25741868; IAGP from ClinVar PMID:28492532
- ITGB2: IAGP from ClinVar; IAGP from ClinVar PMID:28492532
- KBTBD13: IAGP from ClinVar; IAGP from ClinVar PMID:25741868; IAGP from ClinVar PMID:28492532
- BIN1: IAGP from ClinVar; IAGP from ClinVar PMID:25741868; IAGP from ClinVar PMID:28492532
- ATP1A3: IAGP from ClinVar; IAGP from ClinVar PMID:14499619; IAGP from ClinVar PMID:15260953; 9 more
- CEP164: IAGP from ClinVar; IAGP from ClinVar PMID:25741868; IAGP from ClinVar PMID:28492532
- ATF6: IAGP from ClinVar; IAGP from ClinVar PMID:28492532
- SATB2: IAGP from ClinVar; IAGP from ClinVar PMID:12915443; IAGP from ClinVar PMID:24884844; 6 more
- PLCB4: IAGP from ClinVar; IAGP from ClinVar PMID:25741868; IAGP from ClinVar PMID:28492532
- KIF2A: IAGP from ClinVar; IAGP from ClinVar PMID:28492532
- DHX37: IAGP from ClinVar; IAGP from ClinVar PMID:25741868; IAGP from ClinVar PMID:28492532
- ERBB4: IAGP from ClinVar; IAGP from ClinVar PMID:25954003; IAGP from ClinVar PMID:28492532
- TRMT1: IAGP from ClinVar; IAGP from ClinVar PMID:25741868
- EZH2: IAGP from ClinVar; IAGP from ClinVar PMID:25741868; IAGP from ClinVar PMID:25954003; 1 more
- GRIN2A (glutamate ionotropic receptor NMDA type subunit 2A): IAGP from ClinVar; IAGP from ClinVar PMID:20890276; IAGP from ClinVar PMID:21559497; 5 more
- TRAPPC9: IAGP from ClinVar; IAGP from ClinVar PMID:18414213; IAGP from ClinVar PMID:2000476; 2 more
- TRIM63: IAGP from ClinVar; IAGP from ClinVar PMID:25741868
- BOLA3: IAGP from ClinVar; IAGP from ClinVar PMID:28492532
- MADD (MAP kinase activating death domain): IAGP from ClinVar; IAGP from ClinVar PMID:25741868; IAGP from ClinVar PMID:28118382
- PMPCA: IAGP from ClinVar; IAGP from ClinVar PMID:26657514; IAGP from ClinVar PMID:28492532
- CEBPA: IAGP from ClinVar; IAGP from ClinVar PMID:14726504; IAGP from ClinVar PMID:19731081; 6 more
- KCNJ11: IAGP from ClinVar; IAGP from ClinVar PMID:15580558; IAGP from ClinVar PMID:25741868; 1 more
- ITCH: IAGP from ClinVar; IAGP from ClinVar PMID:25741868; IAGP from ClinVar PMID:28492532
- SH3TC2: IAGP from ClinVar; IAGP from ClinVar PMID:16199547; IAGP from ClinVar PMID:17576681; 5 more
- GNAS: IAGP from ClinVar; IAGP from ClinVar PMID:10980525; IAGP from ClinVar PMID:11784876; 8 more
- DONSON: IAGP from ClinVar; IAGP from ClinVar PMID:25741868; IAGP from ClinVar PMID:28492532
- SUPT16H: IAGP from ClinVar; IAGP from ClinVar PMID:25741868
- GABRA2: IAGP from ClinVar; IAGP from ClinVar PMID:28492532
- LAMA2: IAGP from ClinVar; IAGP from ClinVar PMID:10611118; IAGP from ClinVar PMID:12552556; 6 more
- ERCC4: IAGP from ClinVar; IAGP from ClinVar PMID:25741868; IAGP from ClinVar PMID:28492532
- CARD11 (caspase recruitment domain family member 11): IAGP from ClinVar; IAGP from ClinVar PMID:28492532
- COX15: IAGP from ClinVar; IAGP from ClinVar PMID:12474143; IAGP from ClinVar PMID:25741868; 1 more
- ITGB4: IAGP from ClinVar; IAGP from ClinVar PMID:25741868; IAGP from ClinVar PMID:28492532
- CD151: IAGP from ClinVar; IAGP from ClinVar PMID:25741868; IAGP from ClinVar PMID:28492532
- NEUROD2: IAGP from ClinVar; IAGP from ClinVar PMID:34188164
- SERPINC1: IAGP from ClinVar; IAGP from ClinVar PMID:28492532
- CTBP1: IAGP from ClinVar; IAGP from ClinVar PMID:28492532
- COX10: IAGP from ClinVar; IAGP from ClinVar PMID:25741868; IAGP from ClinVar PMID:28492532
- ABCB11: IAGP from ClinVar; IAGP from ClinVar PMID:10579978
- SRP54: IAGP from ClinVar; IAGP from ClinVar PMID:28492532; IAGP from ClinVar PMID:34549814
- CANT1: IAGP from ClinVar; IAGP from ClinVar PMID:19853239; IAGP from ClinVar PMID:28492532
- ARMC9: IAGP from ClinVar; IAGP from ClinVar PMID:28492532
- SGSH: IAGP from ClinVar; IAGP from ClinVar PMID:25741868; IAGP from ClinVar PMID:28492532
- VWF (von Willebrand factor): IAGP from ClinVar; IAGP from ClinVar PMID:12649144; IAGP from ClinVar PMID:25741868; 1 more
- SALL1: IAGP from ClinVar; IAGP from ClinVar PMID:12915476; IAGP from ClinVar PMID:25741868; 1 more
- AGA: IAGP from ClinVar; IAGP from ClinVar PMID:11309371; IAGP from ClinVar PMID:28492532
- AGXT: IAGP from ClinVar; IAGP from ClinVar PMID:25741868; IAGP from ClinVar PMID:28492532
- GJB4: IAGP from ClinVar; IAGP from ClinVar PMID:25741868; IAGP from ClinVar PMID:28492532
- ADGRG2: IAGP from ClinVar; IAGP from ClinVar PMID:25741868
- RARA: IAGP from ClinVar PMID:15193451
- TEK: IAGP from ClinVar; IAGP from ClinVar PMID:25741868; IAGP from ClinVar PMID:28492532
- UBR1: IAGP from ClinVar; IAGP from ClinVar PMID:25741868; IAGP from ClinVar PMID:26989884; 1 more
- CSF2RB: IAGP from ClinVar; IAGP from ClinVar PMID:25741868; IAGP from ClinVar PMID:28492532
- GCLC: IAGP from ClinVar; IAGP from ClinVar PMID:25741868; IAGP from ClinVar PMID:28492532
- MANBA: IAGP from ClinVar; IAGP from ClinVar PMID:2079835; IAGP from ClinVar PMID:25741868; 1 more
- BMP4: IAGP from ClinVar; IAGP from ClinVar PMID:19249007; IAGP from ClinVar PMID:25741868; 1 more
- ASPM: IAGP from ClinVar; IAGP from ClinVar PMID:18414213; IAGP from ClinVar PMID:19028728; 3 more
- DOCK8: IAGP from ClinVar; IAGP from ClinVar PMID:25741868; IAGP from ClinVar PMID:28492532
- DYNC2I2: IAGP from ClinVar; IAGP from ClinVar PMID:25741868; IAGP from ClinVar PMID:28492532
- TFAP2A: IAGP from ClinVar; IAGP from ClinVar PMID:16199547; IAGP from ClinVar PMID:21204207; 2 more
- CHSY1: IAGP from ClinVar; IAGP from ClinVar PMID:21129728; IAGP from ClinVar PMID:25741868; 1 more
- LRTOMT: IAGP from ClinVar; IAGP from ClinVar PMID:28492532
- CCDC8 (coiled-coil domain containing 8 subunit of 3M complex): IAGP from ClinVar; IAGP from ClinVar PMID:28492532
- CTSF: IAGP from ClinVar; IAGP from ClinVar PMID:16199547; IAGP from ClinVar PMID:25741868; 2 more
- TCTN2: IAGP from ClinVar; IAGP from ClinVar PMID:25741868; IAGP from ClinVar PMID:28492532
- P3H2: IAGP from ClinVar; IAGP from ClinVar PMID:28492532
- SUMF1: IAGP from ClinVar; IAGP from ClinVar PMID:11737681; IAGP from ClinVar PMID:28492532
- SGCD: IAGP from ClinVar; IAGP from ClinVar PMID:18414213; IAGP from ClinVar PMID:24033266; 2 more
- KRT5: IAGP from ClinVar; IAGP from ClinVar PMID:1049409; IAGP from ClinVar PMID:25741868; 1 more
- NEU1: IAGP from ClinVar; IAGP from ClinVar PMID:17576681; IAGP from ClinVar PMID:21214877; 3 more
- PIK3R1: IAGP from ClinVar; IAGP from ClinVar PMID:25741868; IAGP from ClinVar PMID:28492532
- EIF2AK4: IAGP from ClinVar; IAGP from ClinVar PMID:25741868; IAGP from ClinVar PMID:28492532
- SCAMP5: IAGP from ClinVar; IAGP from ClinVar PMID:25741868; IAGP from ClinVar PMID:28492532
- ATP5F1D: IAGP from ClinVar; IAGP from ClinVar PMID:28492532
- BTD: IAGP from ClinVar; IAGP from ClinVar PMID:10206677; IAGP from ClinVar PMID:10400129; 8 more
- AIMP1: IAGP from ClinVar; IAGP from ClinVar PMID:25741868; IAGP from ClinVar PMID:28492532
- PYGL (glycogen phosphorylase L): IAGP from ClinVar; IAGP from ClinVar PMID:25741868
- GJB6 (gap junction protein beta 6): IAGP from ClinVar; IAGP from ClinVar PMID:10471490; IAGP from ClinVar PMID:18717672; 1 more
- SRD5A3: IAGP from ClinVar; IAGP from ClinVar PMID:25741868; IAGP from ClinVar PMID:28492532
- ARL6IP1: IAGP from ClinVar; IAGP from ClinVar PMID:28492532
- MAGT1: IAGP from ClinVar; IAGP from ClinVar PMID:28492532
- BBS9: IAGP from ClinVar; IAGP from ClinVar PMID:25741868; IAGP from ClinVar PMID:28492532
- MYBPC1: IAGP from ClinVar; IAGP from ClinVar PMID:25741868
- CWC27: IAGP from ClinVar; IAGP from ClinVar PMID:25741868; IAGP from ClinVar PMID:28492532
- CHD8: IAGP from ClinVar; IAGP from ClinVar PMID:17576681; IAGP from ClinVar PMID:18378692; 6 more
- MYH11: IAGP from ClinVar PMID:12515542; IAGP from ClinVar PMID:36571289
- PDHB (pyruvate dehydrogenase E1 subunit beta): IAGP from ClinVar; IAGP from ClinVar PMID:25741868; IAGP from ClinVar PMID:28492532
- SLX4: IAGP from ClinVar; IAGP from ClinVar PMID:25741868; IAGP from ClinVar PMID:28492532
- PUF60: IAGP from ClinVar; IAGP from ClinVar PMID:18059478; IAGP from ClinVar PMID:25741868
- ARL3: IAGP from ClinVar; IAGP from ClinVar PMID:28492532
- KMT2E: IAGP from ClinVar; IAGP from ClinVar PMID:17576681; IAGP from ClinVar PMID:25741868; 4 more
- CD19: IAGP from ClinVar; IAGP from ClinVar PMID:28492532
- CEP120 (centrosomal protein 120): IAGP from ClinVar; IAGP from ClinVar PMID:25741868; IAGP from ClinVar PMID:28492532
- AP4M1 (adaptor related protein complex 4 subunit mu 1): IAGP from ClinVar; IAGP from ClinVar PMID:17576681; IAGP from ClinVar PMID:25741868; 1 more
- SPINK5: IAGP from ClinVar; IAGP from ClinVar PMID:28492532
- CSNK2A1: IAGP from ClinVar; IAGP from ClinVar PMID:11574463; IAGP from ClinVar PMID:25741868; 1 more
- SLC46A1: IAGP from ClinVar; IAGP from ClinVar PMID:28492532
- FN1: IAGP from ClinVar; IAGP from ClinVar PMID:12736686; IAGP from ClinVar PMID:25741868; 2 more
- AP3D1: IAGP from ClinVar; IAGP from ClinVar PMID:17576681; IAGP from ClinVar PMID:28492532
- GJC2: IAGP from ClinVar; IAGP from ClinVar PMID:22351697; IAGP from ClinVar PMID:25741868; 1 more
- MN1: IAGP from ClinVar; IAGP from ClinVar PMID:25741868; IAGP from ClinVar PMID:31834374
- AMER1: IAGP from ClinVar; IAGP from ClinVar PMID:19079258; IAGP from ClinVar PMID:28492532
- PPARG: IAGP from ClinVar; IAGP from ClinVar PMID:25741868; IAGP from ClinVar PMID:28492532
- TCF4: IAGP from ClinVar; IAGP from ClinVar PMID:19938247; IAGP from ClinVar PMID:22040220; 3 more
- PPP1R12A: IAGP from ClinVar; IAGP from ClinVar PMID:28492532
- SCUBE3: IAGP from ClinVar; IAGP from ClinVar PMID:25741868
- HSD17B4: IAGP from ClinVar; IAGP from ClinVar PMID:11810648; IAGP from ClinVar PMID:25741868; 1 more
- SPTB: IAGP from ClinVar; IAGP from ClinVar PMID:25741868; IAGP from ClinVar PMID:28492532
- SOX6: IAGP from ClinVar; IAGP from ClinVar PMID:25741868; IAGP from ClinVar PMID:28492532
- FECH: IAGP from ClinVar; IAGP from ClinVar PMID:28492532
- NOD2: IAGP from ClinVar; IAGP from ClinVar PMID:16199547; IAGP from ClinVar PMID:25741868; 1 more
- STAC3: IAGP from ClinVar; IAGP from ClinVar PMID:25741868; IAGP from ClinVar PMID:28492532
- CIT: IAGP from ClinVar; IAGP from ClinVar PMID:25741868; IAGP from ClinVar PMID:28492532
- SLC12A1: IAGP from ClinVar; IAGP from ClinVar PMID:25741868; IAGP from ClinVar PMID:28492532
- PRSS56 (serine protease 56): IAGP from ClinVar; IAGP from ClinVar PMID:28492532
- SMARCC2: IAGP from ClinVar; IAGP from ClinVar PMID:25741868; IAGP from ClinVar PMID:30580808
- ALDH7A1: IAGP from ClinVar; IAGP from ClinVar PMID:16491085; IAGP from ClinVar PMID:17068770; 7 more
- ALG11: IAGP from ClinVar; IAGP from ClinVar PMID:28492532; IAGP from ClinVar PMID:28649519
- SLC35A1 (solute carrier family 35 member A1): IAGP from ClinVar; IAGP from ClinVar PMID:25741868; IAGP from ClinVar PMID:28492532
- B3GAT3: IAGP from ClinVar; IAGP from ClinVar PMID:25741868; IAGP from ClinVar PMID:28492532
- OAT (ornithine aminotransferase): IAGP from ClinVar; IAGP from ClinVar PMID:28492532
- MYH10 (myosin heavy chain 10): IAGP from ClinVar; IAGP from ClinVar PMID:25741868; IAGP from ClinVar PMID:35980381
- RAPSN: IAGP from ClinVar; IAGP from ClinVar PMID:25741868; IAGP from ClinVar PMID:28492532
- SGCA: IAGP from ClinVar; IAGP from ClinVar PMID:25741868
- ANKH: IAGP from ClinVar; IAGP from ClinVar PMID:28492532
- HACD1 (3-hydroxyacyl-CoA dehydratase 1): IAGP from ClinVar; IAGP from ClinVar PMID:28492532
- ITGA3: IAGP from ClinVar; IAGP from ClinVar PMID:25741868; IAGP from ClinVar PMID:28492532
- INVS: IAGP from ClinVar; IAGP from ClinVar PMID:25741868; IAGP from ClinVar PMID:28492532
- IGSF1: IAGP from ClinVar; IAGP from ClinVar PMID:25741868
- GPR143: IAGP from ClinVar; IAGP from ClinVar PMID:11115845; IAGP from ClinVar PMID:16704458; 2 more
- AKT2: IAGP from ClinVar; IAGP from ClinVar PMID:28492532
- MTMR2: IAGP from ClinVar; IAGP from ClinVar PMID:12668758; IAGP from ClinVar PMID:17576681; 2 more
- NR4A2: IAGP from ClinVar; IAGP from ClinVar PMID:25741868; IAGP from ClinVar PMID:39334436
- PLEKHG5: IAGP from ClinVar; IAGP from ClinVar PMID:16199547; IAGP from ClinVar PMID:17564964; 3 more
- B3GLCT: IAGP from ClinVar; IAGP from ClinVar PMID:28492532
- TBXA2R: IAGP from ClinVar; IAGP from ClinVar PMID:28492532
- PCCA: IAGP from ClinVar; IAGP from ClinVar PMID:25741868; IAGP from ClinVar PMID:28492532
- ADAR: IAGP from ClinVar; IAGP from ClinVar PMID:15146470; IAGP from ClinVar PMID:15659327; 3 more
- ADSS1: IAGP from ClinVar; IAGP from ClinVar PMID:28492532
- MAPK8IP3: IAGP from ClinVar; IAGP from ClinVar PMID:25741868; IAGP from ClinVar PMID:28492532
- AQP2: IAGP from ClinVar; IAGP from ClinVar PMID:28492532
- STAMBP: IAGP from ClinVar; IAGP from ClinVar PMID:25741868; IAGP from ClinVar PMID:28492532
- KCNT2: IAGP from ClinVar; IAGP from ClinVar PMID:25741868; IAGP from ClinVar PMID:28492532
- COG7: IAGP from ClinVar; IAGP from ClinVar PMID:16199547; IAGP from ClinVar PMID:25741868; 1 more | susceptibility, IAGP PMID:15107842
- MED27: IAGP from ClinVar; IAGP from ClinVar PMID:25741868
- FOXP1: IAGP from ClinVar; IAGP from ClinVar PMID:16199547; IAGP from ClinVar PMID:20848658; 4 more
- NEFL: IAGP from ClinVar; IAGP from ClinVar PMID:12566280; IAGP from ClinVar PMID:16930284; 3 more
- BTK: IAGP from ClinVar; IAGP from ClinVar PMID:28492532
- CYP21A2: IAGP from ClinVar; IAGP from ClinVar PMID:12213891
- PAX1: IAGP from ClinVar; IAGP from ClinVar PMID:25741868; IAGP from ClinVar PMID:28492532
- CEP290: IAGP from ClinVar; IAGP from ClinVar PMID:16909394; IAGP from ClinVar PMID:17576681; 3 more
- CDKN1C: IAGP from ClinVar; IAGP from ClinVar PMID:20503313; IAGP from ClinVar PMID:22634751; 2 more
- CDC14A: IAGP from ClinVar; IAGP from ClinVar PMID:28492532
- SRRM2: IAGP from ClinVar; IAGP from ClinVar PMID:25741868; IAGP from ClinVar PMID:28492532; 1 more
- SZT2: IAGP from ClinVar; IAGP from ClinVar PMID:17576681; IAGP from ClinVar PMID:23932106; 2 more
- CSF1R: IAGP from ClinVar; IAGP from ClinVar PMID:24120500; IAGP from ClinVar PMID:25741868; 2 more
- DLD: IAGP from ClinVar; IAGP from ClinVar PMID:11186938; IAGP from ClinVar PMID:25741868; 1 more
- KDM5C: IAGP from ClinVar; IAGP from ClinVar PMID:15586325; IAGP from ClinVar PMID:16541399; 10 more
- GRIA4: IAGP from ClinVar; IAGP from ClinVar PMID:25741868
- RIN2: IAGP from ClinVar; IAGP from ClinVar PMID:25741868; IAGP from ClinVar PMID:28492532
- GLB1: IAGP from ClinVar; IAGP from ClinVar PMID:10737981; IAGP from ClinVar PMID:28492532
- FLI1: IAGP from ClinVar; IAGP from ClinVar PMID:25741868; IAGP from ClinVar PMID:28492532
- ITGB3: IAGP from ClinVar; IAGP from ClinVar PMID:25741868; IAGP from ClinVar PMID:28492532
- PHIP: IAGP from ClinVar; IAGP from ClinVar PMID:25741868; IAGP from ClinVar PMID:28492532
- FBN2: IAGP from ClinVar; IAGP from ClinVar PMID:17576681; IAGP from ClinVar PMID:28492532
- HIBCH: IAGP from ClinVar; IAGP from ClinVar PMID:17160907; IAGP from ClinVar PMID:28492532; 1 more
- CDK10: IAGP from ClinVar; IAGP from ClinVar PMID:25741868
- CNOT1: IAGP from ClinVar; IAGP from ClinVar PMID:17576681; IAGP from ClinVar PMID:25741868; 1 more
- TUBB1: IAGP from ClinVar; IAGP from ClinVar PMID:25741868; IAGP from ClinVar PMID:28492532
